RNA polymerase I transcription regulatory region sequence-specific DNA binding
Schizosaccharomyces pombe, Gene Ontology annotations

Binding to a specific sequence of DNA that is part of a regulatory region that controls the transcription of a gene or cistron by RNA polymerase I.

Identifier: GO:0001163
Parent terms: is a transcription cis-regulatory region binding
Child terms with annotated genes: RNA polymerase I core promoter sequence-specific DNA binding (2); RNA polymerase I cis-regulatory region sequence-specific DNA binding (1)
Aspect: molecular function
Evidence codes: IDA direct assay

Genes annotated directly (1):
- pol5 (DNA-directed DNA polymerase Pol5): enables, IDA PMID:16816948

Complexes and other annotated entities (1):
- DNA-directed RNA polymerase I complex: enables, IDA PMID:33536435

Further genes annotated to more specific terms (3):
- spp27 (RNA polymerase I upstream activation factor complex subunit Spp27)
- rrn11 (RNA polymerase I transcription factor subunit Rrn11)
- rrn7 (RNA polymerase I general transcription initiation factor subunit Rrn7)
